GO term: translation repressor activity
Species: Xenopus laevis
Database: Gene Ontology annotations
Description: Antagonizes ribosome-mediated translation of mRNA into a polypeptide.
Identifier: GO:0030371
Parent terms: is a translation regulator activity
Child terms with annotated genes: mRNA regulatory element binding translation repressor activity (4)
Aspect: molecular function
Evidence codes: IDA direct assay; IEA electronic annotation; ISS sequence or structural similarity

Genes annotated directly (8):
- cirbp.L (cold inducible RNA binding protein L homeolog): enables, ISS
- dapl1.L (death associated protein like 1 L homeolog): enables, IDA PMID:36653451
- dapl1.S (death associated protein like 1 S homeolog): enables, IDA PMID:36653451
- fmr1.L (fragile X messenger ribonucleoprotein 1 L homeolog): enables, ISS
- fmr1.S (fragile X messenger ribonucleoprotein 1 S homeolog): enables, ISS
- nanos1.L (nanos homolog 1 L homeolog): enables, IDA PMID:21195170
- patl1.L (protein associated with topoisomerase II homolog 1 L homeolog): enables, IDA PMID:20826699
- patl2.L (protein associated with topoisomerase II homolog 2 L homeolog): enables, IDA PMID:20826699

Genes annotated directly: enables, IEA (4):
samd4a.S, samd4b.S, samd4b.L, samd4a.L

Further genes annotated to more specific terms (4):
cpeb1.L, cpeb1.S, paip2b.L, paip2b.S
